Uveomeningoencephalitic Syndrome
Homo sapiens, DisGeNET, all sources

UMLS: C0042170
Class: Disease or Syndrome

Score 0.3 or more (4):
PTPN22, FAS, IFNA2, CYP2R1

Score 0.1 to 0.3 (4):
HLA-DRB1, IL23R, C1orf141, HLA-DRB9

Score below 0.1, mostly text-mined (94):
- HLA-DQA1 (major histocompatibility complex, class II, DQ alpha 1)
- RBM45 (RNA binding motif protein 45)
- IL17A (interleukin 17A)
- CD40 (CD40 molecule)
- EGR2 (early growth response 2)
- GEM (GTP binding protein overexpressed in skeletal muscle)
- NR3C1 (nuclear receptor subfamily 3 group C member 1)
- HLA-A (major histocompatibility complex, class I, A)
- HLA-B (major histocompatibility complex, class I, B)
- HLA-DRB4 (major histocompatibility complex, class II, DR beta 4)
- IL10 (interleukin 10)
- KIR3DL1 (killer cell immunoglobulin like receptor, three Ig domains and long cytoplasmic tail 1)
- CCL2 (C-C motif chemokine ligand 2)
- TNFAIP3 (TNF alpha induced protein 3)
- TYR (tyrosinase)
- ZNF365 (zinc finger protein 365)
- ADO (2-aminoethanethiol dioxygenase)
- IL17F (interleukin 17F)
- MIR146A (microRNA 146a)
- BCL2 (BCL2 apoptosis regulator)
- C3AR1 (complement C3a receptor 1)
- CTLA4 (cytotoxic T-lymphocyte associated protein 4)
- CYP24A1 (cytochrome P450 family 24 subfamily A member 1)
- DAB2 (DAB adaptor protein 2)
- DUSP1 (dual specificity phosphatase 1)
- ELF3 (E74 like ETS transcription factor 3)
- ETS1 (ETS proto-oncogene 1, transcription factor)
- FOXO1 (forkhead box O1)
- MLANA (melan-A)
- GATA3 (GATA binding protein 3)
- HLA-C (major histocompatibility complex, class I, C)
- HLA-DQB1 (major histocompatibility complex, class II, DQ beta 1)
- IRF8 (interferon regulatory factor 8)
- CFI (complement factor I)
- IFNG (interferon gamma)
- IL1B (interleukin 1 beta)
- IL2 (interleukin 2)
- IL2RA (interleukin 2 receptor subunit alpha)
- IL4 (interleukin 4)
- IL6 (interleukin 6)
- IL9 (interleukin 9)
- IL12B (interleukin 12B)
- IL12RB1 (interleukin 12 receptor subunit beta 1)
- IL12RB2 (interleukin 12 receptor subunit beta 2)
- JAK1 (Janus kinase 1)
- JAK2 (Janus kinase 2)
- KIR2DS1 (killer cell immunoglobulin like receptor, two Ig domains and short cytoplasmic tail 1)
- KIR3DL2 (killer cell immunoglobulin like receptor, three Ig domains and long cytoplasmic tail 2)
- MIF (macrophage migration inhibitory factor)
- NOS2 (nitric oxide synthase 2)
- NOS3 (nitric oxide synthase 3)
- PDCD1 (programmed cell death 1)
- PLXNA2 (plexin A2)
- RPE (ribulose-5-phosphate-3-epimerase)
- CCL1 (C-C motif chemokine ligand 1)
- SPP1 (secreted phosphoprotein 1)
- STAT3 (signal transducer and activator of transcription 3)
- STAT4 (signal transducer and activator of transcription 4)
- TGFBR3 (transforming growth factor beta receptor 3)
- TLR2 (toll like receptor 2)
- TLR3 (toll like receptor 3)
- TLR4 (toll like receptor 4)
- TNF (tumor necrosis factor)
- TRAF5 (TNF receptor associated factor 5)
- VEGFA (vascular endothelial growth factor A)
- TNFRSF10A (TNF receptor superfamily member 10a)
- XPR1 (xenotropic and polytropic retrovirus receptor 1)
- ATG5 (autophagy related 5)
- TNIP1 (TNFAIP3 interacting protein 1)
- NOD1 (nucleotide binding oligomerization domain containing 1)
- TRAF3IP2 (TRAF3 interacting protein 2)
- PSIP1 (PC4 and SRSF1 interacting protein 1)
- NLRP1 (NLR family pyrin domain containing 1)
- CLEC16A (C-type lectin domain containing 16A)
- IL37 (interleukin 37)
- FOXP3 (forkhead box P3)
- LINC00328 (long independently transcribed non-coding RNA 328)
- IL23A (interleukin 23 subunit alpha)
- UACA (uveal autoantigen with coiled-coil domains and ankyrin repeats)
- IL21 (interleukin 21)
- BACH2 (BACH transcriptional regulator 2)
- NOD2 (nucleotide binding oligomerization domain containing 2)
- ARMC9 (armadillo repeat containing 9)
- ATG10 (autophagy related 10)
- FCRL3 (Fc receptor like 3)
- HT (Hashimoto thyroiditis)
- LINC01193 (long independently transcribed non-coding RNA 1193)
- SUMO4 (small ubiquitin like modifier 4)
- RTL1 (retrotransposon Gag like 1)
- MIR155 (microRNA 155)
- MIR182 (microRNA 182)
- MIR20A (microRNA 20a)
- MIR23A (microRNA 23a)
- MIR301A (microRNA 301a)
